Organism: Homo sapiens
Source: Enrichr library Virus-Host PPI P-HIPSTer 2020
Set type: human proteins that interact, or are predicted to interact, with a virus or viral protein
Resource: http://phipster.org/

Genes (37):
APP, ARHGEF4, ARRB2, ATM, B2M, BAG3, BRCA1, CD8A, DUT, EGFR, ELAVL1, EP300, ERVK-9, FN1, GRB2, ITGA4, KIR3DS1, LILRB1, LILRB2, NPM1, RB1, RBL1, RBL2, SFN, SQSTM1,
SRC, STAT1, STAT3, SUMO2, TRIM28, VCAM1, YWHAB, YWHAE, YWHAG, YWHAH, YWHAQ, YWHAZ

Set: Human betaherpesvirus 5 tegument protein pp71 (gene: UL82)
